Compound: Chlorphentermine hydrochloride
Species: Homo sapiens
Database: DSigDB
Evidence: approved drug, PubChem bioassay activity

Targets (1):
- SLC6A4 (solute carrier family 6 member 4)
